Organism: Homo sapiens
Source: GenCC gene-disease validity submissions

Genes (1):
- APOE (apolipoprotein E): moderate (autosomal recessive, Ambry Genetics); strong (autosomal dominant, Genomics England PanelApp); strong (autosomal recessive, Genomics England PanelApp); strong (autosomal dominant, Labcorp Genetics (formerly Invitae)) PMID:11095479 PMID:22949395; 1 more

Disease: hyperlipoproteinemia type 3
Identifier: MONDO:0018473
